Organism: Homo sapiens
Source: Gene Ontology annotations
Aspect: cellular component
Evidence codes: IPI physical interaction

Genes annotated directly (2):
- LGALS2: part of, IPI PMID:8262940
- LGALS1: part of, IPI PMID:15476813

GO term: galectin complex
A homodimeric protein complex that is capable of binding a range of carbohydrates and is involved in anti-inflammatory and pro-apoptotic processes.
Identifier: GO:1990724
Parent terms: is a protein complex involved in cell-cell adhesion
